# Noonan syndrome-like disorder with loose anagen hair 1

Organism: Danio rerio
Source: Alliance of Genome Resources disease annotations
Evidence codes: IEA electronic annotation

A Noonan-like syndrome with loose anagen hair that has material basis in heterozygous mutation in the SHOC2 gene on chromosome 10q25.

Associated genes (1):
- shoc2 (SHOC2 leucine rich repeat scaffold protein): implicated via orthology, IEA based on SHOC2 (Hsa)

Identifier: DOID:0080692
Synonyms: Mazzanti syndrome; NSLH; NSLH1; SHOC2-RELATED CONDITION; Tosti syndrome
Parent terms: is a Noonan syndrome-like disorder with loose anagen hair
